Structure: right atrium venous valve
Species: Mus musculus
Database: Alliance of Genome Resources curated wild-type expression
Identifier: EMAPA:17328
Parent terms: part of right atrium valve
Aspect: anatomical structure

Genes expressed here (7):
- Foxc1 (forkhead box C1): (TS21, RNA in situ) PMID:10474162; (TS23, RNA in situ) PMID:10474162
- Nkx2-5 (NK2 homeobox 5): (TS19, RNA in situ) PMID:16223478
- Osr1 (odd-skipped related transcription factor 1): (TS19, RNA in situ) PMID:16223478
- Pdpn (podoplanin): (TS21, immunohistochemistry) PMID:17441204
- Shox2 (SHOX homeobox 2): (TS19, RNA in situ) PMID:19166829; (TS24, RNA in situ) PMID:19166829; 1 more
- Tbx3 (T-box 3): (TS19, RNA in situ) PMID:19166829
- Vsnl1 (visinin-like 1): (TS21, immunohistochemistry) PMID:22138150; (TS21, RNA in situ) PMID:22138150
